# Abnormal mitochondria in muscle tissue

Organism: Homo sapiens
Source: Human Phenotype Ontology gene annotations

An abnormality of the mitochondria in muscle tissue.

Genes with this phenotype in their diseases (49):
- NDUFV1 (NADH:ubiquinone oxidoreductase core subunit V1): Isolated complex I deficiency (ORPHA:2609, very frequent)
- NDUFV2 (NADH:ubiquinone oxidoreductase core subunit V2): Isolated complex I deficiency (ORPHA:2609, very frequent)
- MT-TS1 (mitochondrially encoded tRNA serine 1 (UCN)): Mitochondrial DNA-related progressive external ophthalmoplegia (ORPHA:663, frequent); MELAS (ORPHA:550, very frequent)
- MT-TN (mitochondrially encoded tRNA asparagine): Mitochondrial DNA-related progressive external ophthalmoplegia (ORPHA:663, frequent)
- MT-ATP6 (mitochondrially encoded ATP synthase 6): NARP syndrome (ORPHA:644)
- MT-TL2 (mitochondrially encoded tRNA leucine 2 (CUN)): Mitochondrial DNA-related progressive external ophthalmoplegia (ORPHA:663, frequent)
- NDUFA11 (NADH:ubiquinone oxidoreductase subunit A11): Isolated complex I deficiency (ORPHA:2609, very frequent)
- NDUFB9 (NADH:ubiquinone oxidoreductase subunit B9): Isolated complex I deficiency (ORPHA:2609, very frequent)
- MT-TL1 (mitochondrially encoded tRNA leucine 1 (UUA/G)): Mitochondrial DNA-related progressive external ophthalmoplegia (ORPHA:663, frequent); MELAS (ORPHA:550, very frequent)
- NDUFAF2 (NADH:ubiquinone oxidoreductase complex assembly factor 2): Isolated complex I deficiency (ORPHA:2609, very frequent)
- NDUFB10 (NADH:ubiquinone oxidoreductase subunit B10): Isolated complex I deficiency (ORPHA:2609, very frequent)
- MYH7 (myosin heavy chain 7): Laing distal myopathy (ORPHA:59135, frequent)
- NDUFS2 (NADH:ubiquinone oxidoreductase core subunit S2): Isolated complex I deficiency (ORPHA:2609, very frequent)
- NDUFS8 (NADH:ubiquinone oxidoreductase core subunit S8): Isolated complex I deficiency (ORPHA:2609, very frequent)
- TIMMDC1 (translocase of inner mitochondrial membrane domain containing 1): Isolated complex I deficiency (ORPHA:2609, very frequent)
- MT-TS2 (mitochondrially encoded tRNA serine 2 (AGU/C)): MELAS (ORPHA:550, very frequent)
- NUBPL (NUBP iron-sulfur cluster assembly factor, mitochondrial): Isolated complex I deficiency (ORPHA:2609, very frequent)
- NDUFAF4 (NADH:ubiquinone oxidoreductase complex assembly factor 4): Isolated complex I deficiency (ORPHA:2609, very frequent)
- NDUFS7 (NADH:ubiquinone oxidoreductase core subunit S7): Isolated complex I deficiency (ORPHA:2609, very frequent)
- MT-CO2 (mitochondrially encoded cytochrome c oxidase II): MELAS (ORPHA:550, very frequent)
- SDHA (succinate dehydrogenase complex flavoprotein subunit A): mitochondrial complex II deficiency, nuclear type 1 (OMIM:252011)
- NDUFS1 (NADH:ubiquinone oxidoreductase core subunit S1): Isolated complex I deficiency (ORPHA:2609, very frequent)
- NDUFA1 (NADH:ubiquinone oxidoreductase subunit A1): Isolated complex I deficiency (ORPHA:2609, very frequent)
- MT-TQ (mitochondrially encoded tRNA glutamine): MELAS (ORPHA:550, very frequent)
- NDUFA6 (NADH:ubiquinone oxidoreductase subunit A6): Isolated complex I deficiency (ORPHA:2609, very frequent)
- MT-ND1 (mitochondrially encoded NADH dehydrogenase 1): MELAS (ORPHA:550, very frequent); Isolated complex I deficiency (ORPHA:2609, very frequent)
- MT-ND3 (mitochondrially encoded NADH dehydrogenase 3): Isolated complex I deficiency (ORPHA:2609, very frequent)
- NDUFAF3 (NADH:ubiquinone oxidoreductase complex assembly factor 3): Isolated complex I deficiency (ORPHA:2609, very frequent)
- FOXRED1 (FAD dependent oxidoreductase domain containing 1): Isolated complex I deficiency (ORPHA:2609, very frequent)
- MT-ND6 (mitochondrially encoded NADH dehydrogenase 6): MELAS (ORPHA:550, very frequent)
- MT-TH (mitochondrially encoded tRNA histidine): MELAS (ORPHA:550, very frequent)
- AFG3L2 (AFG3 like matrix AAA peptidase subunit 2): Early-onset spastic ataxia-myoclonic epilepsy-neuropathy syndrome (ORPHA:313772, frequent)
- NDUFS6 (NADH:ubiquinone oxidoreductase subunit S6): Isolated complex I deficiency (ORPHA:2609, very frequent)
- NDUFB3 (NADH:ubiquinone oxidoreductase subunit B3): Isolated complex I deficiency (ORPHA:2609, very frequent)
- MT-TW (mitochondrially encoded tRNA tryptophan): MELAS (ORPHA:550, very frequent)
- NDUFS4 (NADH:ubiquinone oxidoreductase subunit S4): Isolated complex I deficiency (ORPHA:2609, very frequent)
- MT-ND4 (mitochondrially encoded NADH dehydrogenase 4): MELAS (ORPHA:550, very frequent)
- NDUFAF8 (NADH:ubiquinone oxidoreductase complex assembly factor 8): Isolated complex I deficiency (ORPHA:2609, very frequent)
- NDUFA9 (NADH:ubiquinone oxidoreductase subunit A9): Isolated complex I deficiency (ORPHA:2609, very frequent)
- NDUFAF1 (NADH:ubiquinone oxidoreductase complex assembly factor 1): Isolated complex I deficiency (ORPHA:2609, very frequent)
- MT-TF (mitochondrially encoded tRNA phenylalanine): MELAS (ORPHA:550, very frequent)
- MT-ND2 (mitochondrially encoded NADH dehydrogenase 2): Isolated complex I deficiency (ORPHA:2609, very frequent)
- MT-CO1 (mitochondrially encoded cytochrome c oxidase I): MELAS (ORPHA:550, very frequent)
- NDUFS3 (NADH:ubiquinone oxidoreductase core subunit S3): Isolated complex I deficiency (ORPHA:2609, very frequent)
- NDUFAF5 (NADH:ubiquinone oxidoreductase complex assembly factor 5): Isolated complex I deficiency (ORPHA:2609, very frequent)
- TMEM126B (transmembrane protein 126B): Isolated complex I deficiency (ORPHA:2609, very frequent)
- MT-CO3 (mitochondrially encoded cytochrome c oxidase III): MELAS (ORPHA:550, very frequent)
- MT-ND5 (mitochondrially encoded NADH dehydrogenase 5): MELAS (ORPHA:550, very frequent)
- NDUFB11 (NADH:ubiquinone oxidoreductase subunit B11): Isolated complex I deficiency (ORPHA:2609, very frequent)

Identifier: HP:0008316
Synonyms: Abnormal mitochondria in muscle
Parent terms: is a Abnormality of mitochondrial metabolism; is a Abnormal skeletal muscle morphology
